# RING1

Organism: Homo sapiens
Source: Enrichr library BioPlex 2017
Set type: proteins that physically interact with the named protein or belong to its complex
Resource: http://bioplex.hms.harvard.edu/

Genes (13):
ACADS CSNK2A2 FGA FGB FGG HDAC1 L3MBTL2 PCGF2 PCGF5 PCGF6 PHC1 RYBP YAF2
